Organism: Rattus norvegicus
Source: miEAA, miRWalk Pathways mature

microRNAs (15):
rno-let-7a-5p, rno-miR-15a-5p, rno-miR-16-5p, rno-miR-18a-5p, rno-miR-208a-3p, rno-miR-221-3p, rno-miR-222-3p, rno-miR-30a-5p, rno-miR-30b-5p, rno-miR-30c-5p, rno-miR-30d-5p, rno-miR-30e-5p, rno-miR-322-5p, rno-miR-34a-5p, rno-miR-98-5p

microRNA set: WP348 G1 to S cell cycle control
